Disease: polyneuropathy due to drug
Species: Caenorhabditis elegans
Database: Alliance of Genome Resources disease annotations
Identifier: DOID:14184
Parent terms: is a inflammatory and toxic neuropathy
Evidence codes: IEA electronic annotation

Associated genes (3):
- csb-1 (DNA repair and recombination protein RAD54-like): implicated via orthology, IEA based on ERCC6 (Hsa)
- F53H4.6 (DNA repair and recombination protein RAD54-like): implicated via orthology, IEA based on ERCC6 (Hsa)
- xpf-1 (DNA repair endonuclease XPF): implicated via orthology, IEA based on ERCC4 (Hsa)
